18794116-Table1
Homo sapiens, Harmonizome dataset GeneSigDB Published Gene Signatures

Study: PMID:18794116
Link: http://genesigdb.org/genesigdb/signaturedetail.jsp?signatureId=18794116-Table1
Set type: PubMedID
Association: gene-PubMedID associations by PubMedID of publication reporting gene signature
Measurement: association by data aggregation

Genes (55):
- SYK (spleen associated tyrosine kinase)
- F11R (F11 receptor)
- ADM (adrenomedullin)
- CXADR (CXADR cell adhesion molecule)
- LAMA2 (laminin subunit alpha 2)
- COL5A2 (collagen type V alpha 2 chain)
- ROBO1 (roundabout guidance receptor 1)
- CXCL5 (C-X-C motif chemokine ligand 5)
- HOXB5 (homeobox B5)
- PCOLCE (procollagen C-endopeptidase enhancer)
- SDC1 (syndecan 1)
- UNC5B (unc-5 netrin receptor B)
- AJUBA (ajuba LIM protein)
- RDX (radixin)
- ENG (endoglin)
- CD200 (CD200 molecule)
- VCAN (versican)
- ESAM (endothelial cell adhesion molecule)
- COL5A1 (collagen type V alpha 1 chain)
- SEMA3C (semaphorin 3C)
- CDH11 (cadherin 11)
- SDC2 (syndecan 2)
- TIMP1 (TIMP metallopeptidase inhibitor 1)
- COL6A1 (collagen type VI alpha 1 chain)
- COL1A2 (collagen type I alpha 2 chain)
- NECTIN2 (nectin cell adhesion molecule 2)
- EMILIN2 (elastin microfibril interfacer 2)
- S1PR3 (sphingosine-1-phosphate receptor 3)
- FOXC2 (forkhead box C2)
- EDN1 (endothelin 1)
- JAM2 (junctional adhesion molecule 2)
- TGFB2 (transforming growth factor beta 2)
- LEPR (leptin receptor)
- ANGPT2 (angiopoietin 2)
- THBS1 (thrombospondin 1)
- CXCL1 (C-X-C motif chemokine ligand 1)
- BGN (biglycan)
- PCOLCE2 (procollagen C-endopeptidase enhancer 2)
- PDGFB (platelet derived growth factor subunit B)
- COL6A2 (collagen type VI alpha 2 chain)
- COL6A3 (collagen type VI alpha 3 chain)
- NT5E (5'-nucleotidase ecto)
- TNC (tenascin C)
- COL3A1 (collagen type III alpha 1 chain)
- FBN1 (fibrillin 1)
- LOX (lysyl oxidase)
- TWIST2 (twist family bHLH transcription factor 2)
- LTBP2 (latent transforming growth factor beta binding protein 2)
- LOXL1 (lysyl oxidase like 1)
- TGFB3 (transforming growth factor beta 3)
- LTBP1 (latent transforming growth factor beta binding protein 1)
- GPC1 (glypican 1)
- SPRY1 (sprouty RTK signaling antagonist 1)
- CDH2 (cadherin 2)
- PIM1 (Pim-1 proto-oncogene, serine/threonine kinase)
